Organism: Homo sapiens
Source: miEAA, miRTarBase mature

microRNAs (17):
- hsa-miR-1910-3p
- hsa-miR-4514
- hsa-miR-186-3p
- hsa-miR-4645-5p
- hsa-miR-222-3p
- hsa-miR-150-5p
- hsa-miR-6511a-5p
- hsa-miR-125a-5p
- hsa-miR-4753-3p
- hsa-miR-216b-5p
- hsa-miR-4771
- hsa-miR-4692
- hsa-miR-92a-3p
- hsa-miR-4762-5p
- hsa-miR-4673
- hsa-miR-484
- hsa-miR-130b-5p

microRNA set: ELOB
